# mannosyl-oligosaccharide 1,2-alpha-mannosidase activity

Organism: Bos taurus
Source: Gene Ontology annotations
Aspect: molecular function
Evidence codes: IBA biological aspect of ancestor; IEA electronic annotation

Catalysis of the hydrolysis of the terminal (1->2)-linked alpha-D-mannose residues in an oligo-mannose oligosaccharide.

Genes annotated directly (3):
- MAN1A1 (mannosidase alpha class 1A member 1): enables, IEA; IBA
- MAN1B1 (mannosidase alpha class 1B member 1): enables, IEA; IBA
- MAN1C1 (mannosidase alpha class 1C member 1): enables, IEA; IBA

Genes annotated directly: enables, IEA (5):
- LOC100336900 (mannosidase, alpha, class 1B, member 1)
- MAN1A2 (mannosidase alpha class 1A member 2)
- EDEM3 (ER degradation enhancing alpha-mannosidase like protein 3)
- EDEM2 (ER degradation enhancing alpha-mannosidase like protein 2)
- EDEM1 (ER degradation enhancing alpha-mannosidase like protein 1)

Identifier: GO:0004571
Parent terms: is a mannosyl-oligosaccharide mannosidase activity
